r2tp complex
Homo sapiens, Harmonizome dataset COMPARTMENTS Text-mining Protein Localization Evidence Scores

A highly conserved protein complex comprised of two ATP-dependent DNA helicases (Rvb1p and Rvb2p in yeast, Pontin52 and Reptin52 in humans), Pih1p in yeast or PIH1D1 in humans, and Tah1 in yeast or RPAP3 in humans. The complex associates with Hsp90 and is thought to have a role in assembly of large protein or protein/nucleic acid complexes. In this role it is involved in multiple processes such as box C/D snoRNP biogenesis, phosphatidylinositol-3 kinase-related protein kinase (PIKK) signaling, RNA polymerase II assembly, and others. (Gene Ontology, GO_0097255)

Set type: cellular component
Association: protein-cellular component associations from automated text-mining of biomedical literature
Measurement: association by text-mining

Genes (27):
PIH1D1, RUVBL2, RPAP3, ZNHIT3, PDRG1, RUVBL1, DNAAF10, URI1, SMG1, TTI1, RTP1, SHQ1, NUFIP1, POLR2E, HSP90AA1, POLR2G, POLR1A, NOP58, NOP56, BRWD1, POLR2A, AREG, MTOR, RPTOR, BANF1,
RICTOR, KAT5
